microRNA set: GO0032925 regulation of activin receptor signaling pathway
Species: Homo sapiens
Database: miEAA, miRWalk GO mature

microRNAs (21):
- hsa-miR-100-5p
- hsa-miR-103a-3p
- hsa-miR-10b-5p
- hsa-miR-148b-3p
- hsa-miR-15b-5p
- hsa-miR-16-5p
- hsa-miR-17-5p
- hsa-miR-18a-3p
- hsa-miR-21-5p
- hsa-miR-216a-5p
- hsa-miR-217-5p
- hsa-miR-218-5p
- hsa-miR-25-3p
- hsa-miR-26b-5p
- hsa-miR-31-3p
- hsa-miR-320a-3p
- hsa-miR-335-5p
- hsa-miR-375-3p
- hsa-miR-505-5p
- hsa-miR-92a-3p
- hsa-miR-98-5p
